Phenotype: increased thickness of the epidermis
Species: Xenopus laevis
Database: Xenbase phenotype annotations
Description: An increase in the thickness of the epidermis.
Identifier: XPO:0103914
Synonyms: thickened epidermis

Genes whose perturbation gives this phenotype (2):
- vangl2.L (VANGL planar cell polarity protein 2 L homeolog): morpholino injection PMID:26079437
- vangl2.S (VANGL planar cell polarity protein 2 S homeolog): morpholino injection PMID:26079437
